Glycoprotein IIb/IIIa receptor (GPIIb/IIIa)
Therapeutic Target Database, successful target

Gene: ITGA2B; ITGB3
Synonyms: Platelet membrane glycoprotein IIb; Platelet membrane glycoprotein IIIa; GP
Function: Integrin alpha-IIb/beta-3 is a receptor for fibronectin, fibrinogen, plasminogen, prothrombin, thrombospondin and vitronectin. It recognizes the sequence R-G-D in a wide array of ligands. It recognizes the sequence H-H-L-G-G-G-A-K-Q-A-G-D-V in fibrinogen gamma chain. Following activation integrin alpha- IIb/beta-3 brings about platelet/platelet interaction through binding of soluble fibrinogen. This step leads to rapid platelet aggregation which physically plugs ruptured endothelial cell surface.

Drugs by highest clinical status
Approved: Eptifibatide (modulator); Tirofiban (modulator); Abciximab (modulator); Hydroquinone (antagonist)
Phase 3: DMP-444 (modulator)
Phase 1/2: 99mTc-rBitistatin (modulator)
Phase 1: SDZ-GPI-562 (modulator); RGD-891 (modulator); Lefradafiban (modulator); AjvW2
Discontinued in Phase 3: ORBOFIBAN (modulator); LAMIFIBAN (modulator); SIBRAFIBAN (modulator); LOTRAFIBAN (modulator); XEMILOFIBAN (modulator)
Discontinued in Phase 2: Cromafiban (modulator); ZD-2486 (modulator); SR-121787 (modulator); Gantofiban (modulator); YM-337 (modulator); MK-852 (modulator); ELAROFIBAN (modulator); FK-633 (modulator)
Discontinued in Phase 1: SC-52012 (modulator); TP-9201 (modulator); TAK-029 (modulator); FR-158999 (antagonist); ME-3277 (modulator); DMP-728 (modulator); L-734217 (modulator)
Terminated: SB-208651 (modulator); BIBU-251 (modulator); Fradafiban (modulator); SKF-106760 (modulator); L-703014 (modulator); GR-144053 (modulator); GR-233548 (modulator); SC-49992 (modulator)
Investigative: XV454 (antagonist); RGD (binder); RGD-039 (modulator)
